Organism: Mus musculus
Source: Mouse Genome Informatics, Mammalian Phenotype annotations of single-gene genotypes

Genes whose perturbation gives this phenotype (26):
- Foxn1 (forkhead box N1): Foxn1<nu>/Foxn1<nu> PMID:2288204
- Col5a1 (collagen, type V, alpha 1): Col5a1<tm1Rjw>/Col5a1<tm1Rjw> PMID:15383546; Col5a1<tm1Rjw>/Col5a1<+> PMID:15383546; Col5a1<tm1Rjw>/Col5a1<+> PMID:16492673; 1 more
- Adamts2 (ADAM metallopeptidase with thrombospondin type 1 motif 2): Adamts2<tm1Prc>/Adamts2<tm1Prc> PMID:11284712; Adamts2<tm1Prc>/Adamts2<tm1Prc> PMID:29649548
- P3h3 (prolyl 3-hydroxylase 3): P3h3<tm1(KOMP)Vlcg>/P3h3<tm1(KOMP)Vlcg> PMID:28115524
- Tnxb (tenascin XB): Tnxb<tm1Kmat>/Tnxb<tm1Kmat> PMID:15242785
- Scd1 (stearoyl-Coenzyme A desaturase 1): Scd1<ab>/Scd1<ab> PMID:631559
- Thbs2 (thrombospondin 2): Thbs2<tm1Bst>/Thbs2<tm1Bst> PMID:9442117
- Ppib (peptidylprolyl isomerase B): Ppib<tm1.1Rjb>/Ppib<tm1.1Rjb> PMID:19997487
- Fbn1 (fibrillin 1): Fbn1<Tsk>/Fbn1<+> PMID:11168809; Fbn1<tm2.1Hcd>/Fbn1<+> PMID:24107997; Fbn1<tm3.1Hcd>/Fbn1<+> PMID:24107997
- Lox (lysyl oxidase): Lox<tm1Soin>/Lox<tm1Soin> PMID:16192629
- Col1a1 (collagen, type I, alpha 1): Col1a1<M1Jrt>/Col1a1<+> PMID:24443344
- Dse (dermatan sulfate epimerase): Dse<tm1Mmac>/Dse<tm1Mmac> PMID:19687302
- Csgalnact1 (chondroitin sulfate N-acetylgalactosaminyltransferase 1): Csgalnact1<tm1.1Migar>/Csgalnact1<tm1.1Migar> PMID:30459452
- Efemp2 (epidermal growth factor-containing fibulin-like extracellular matrix protein 2): Efemp2<tm1.1Chu>/Efemp2<tm1.1Chu> PMID:26178373
- Dcn (decorin): Dcn<tm1Ioz>/Dcn<tm1Ioz> PMID:9024701; Dcn<tm1Ioz>/Dcn<tm1Ioz> PMID:12102052
- Ogn (osteoglycin): Ogn<tm1Eta>/Ogn<tm1Eta> PMID:12432342
- Mia3 (MIA SH3 domain ER export factor 3): Mia3<tm1Lex>/Mia3<tm1Lex> PMID:21606205
- Aspn (asporin): Aspn<tm1.2Mmac>/Aspn<tm1.2Mmac> PMID:28859141
- Plod3 (procollagen-lysine, 2-oxoglutarate 5-dioxygenase 3): Plod3<tm2.1Rmyl>/Plod3<tm2.1Rmyl> PMID:16467571
- Plod1 (procollagen-lysine, 2-oxoglutarate 5-dioxygenase 1): Plod1<tm1Soin>/Plod1<tm1Soin> PMID:17197443
- Col3a1 (collagen, type III, alpha 1): Col3a1<tm1Jae>/Col3a1<tm1Jae> PMID:9050868
- P3h4 (prolyl 3-hydroxylase family member 4 (non-enzymatic)): P3h4<tm1.2Rmr>/P3h4<tm1.2Rmr> PMID:27119146
- Dpt (dermatopontin): Dpt<tm1Hsh>/Dpt<tm1Hsh> PMID:12230512
- Atp7a (ATPase, copper transporting, alpha polypeptide): Atp7a<Mo-vbr>/Y PMID:4808708
- Bgn (biglycan): Bgn<tm1Mfy>/Y PMID:12102052
- Col5a2 (collagen, type V, alpha 2): Col5a2<tm1Rmz>/Col5a2<tm1Rmz> PMID:7704020; Col5a2<tm1.2Dgr>/Col5a2<tm1.2Dgr> PMID:25987251; Col5a2<tm1.2Dgr>/Col5a2<+> PMID:25987251

Phenotype: abnormal cutaneous collagen fibril morphology
any structural anomaly of the connective tissue bundles in the extracellular matrix of skin tissue that are composed of collagen, and play a role in skin strength and elasticity
Identifier: MP:0008438
Synonyms: abnormal dermal collagen fiber morphology; abnormal dermal collagen fibre morphology; abnormal dermal collagen fibril morphology
Parent terms: is a abnormal skin morphology
